Organism: Homo sapiens
Source: HGNC gene groups

Members (15):
CAPN15, CAPN9, CAPN5, CAPN13, CAPN11, CAPN12, CAPN1, CAPN7, CAPN10, CAPN6, ADGB, CAPN8, CAPN14, CAPN2, CAPN3

Gene group: Calpains (CAPN)
A calpain (EC 3.4.22.52, EC 3.4.22.53) is a protein belonging to the family of calcium -dependent, non- lysosomal cysteine proteases ( proteolytic enzymes ) expressed ubiquitously in mammals and many other organisms. Calpains constitute the C2 family of protease clan CA in the MEROPS database. The calpain proteolytic system includes the calpain proteases, the small regulatory subunit CAPNS1, also known as CAPN4, and the endogenous calpain-specific inhibitor, calpastatin. References: PMID:21670566.
Identifier: HGNC group 975
